Gene list: 3-methyl-2-oxobutanoate dehydrogenase (lipoamide) complex
Species: Homo sapiens
Database: Enrichr library Jensen COMPARTMENTS
Set type: proteins located in a subcellular compartment
Resource: http://compartments.jensenlab.org/

Genes (35):
BCAT2, BCAT1, PDHA1, GGT1, INS, SSBP1, CAGE1, HSPD1, DLD, PHB2, PPM1K, DBT, SLC26A3, EIF2S1, CYP2D6, PDHX, SERPINB5, PC, SEPSECS, MRO, PDP2, PPARA, GGT2P, BCKDHB, SLC25A4,
CLDN1, DLAT, HSPE1, SCGB1D4, BCKDHA, NUP210, BCKDK, WDTC1, TERF2, HSA-MIR-29B-3P
